Regulatory T cell - Spleen
Homo sapiens, Enrichr library HuBMAP ASCTplusB augmented 2022

Set type: marker genes of a cell type
Resource: https://hubmapconsortium.github.io/ccf-asct-reporter/

Genes (107):
ABTB3 ALDOC AP1S2 APBB1 ARAP2 ARL4C ARRB2 ASNS BICDL1 BIRC2 BIRC3 CACNB1 CAP1 CCDC136 CCR7 CD247 CD274 CD3E CD4 CES4A CH17-472G23.4 CHD1 CTLA4 CYTIP DUSP4
FAS FOXP3 GIMAP6 GPR171 GPR55 HAPLN3 HPS5 HYLS1 IL12RB2 IL23A IL2RA IL2RB IL7R IPCEF1 IRF4 ITGB7 ITK JMY LCP1 LIMA1 LRIG1 LTA MACROH2A2 MALT1 MUC1
NAMPT NFKB1 OLFM2 P2RY10 PAPOLA PCED1B PFN1 PHLPP2 PIP4K2A PLEKHF2 PPP1R16B PPTC7 PRKAR1A PRKAR2A PRKCH PRKCQ PRKX PTMS PTPRC PYHIN1 PYROXD1 RAB22A RASGRF2 RBL2 RBM39
RELB RFTN1 RNF149 RP11-61L23.2 RUNX3 SAMD3 SEC24A SEPTIN1 SLC35F2 SLFN12L SLFN5 SMAP2 SMC5 SMCHD1 SP140 SPOCK2 STK17B SV2A TBC1D4 TC2N TIPARP TP53BP2 TRAC USP12 USP28
WIPF1 YWHAZ ZAP70 ZBED2 ZBTB2 ZDBF2 ZXDB
